Organism: Homo sapiens
Source: Harmonizome dataset Rummagene Transcription Factor Associations 2026
Set type: transcription factor
Association: gene-transcription factor associations from automated text-mining of biomedical literature
Measurement: association by text-mining

Genes (29):
ADGRA2, GEN1, GID4, GLI1, GNA11, GNA13, GNAQ, GNAS, GPS2, GREM1, GRIN2A, GRM3, GSK3B, H1-2, H2BC5, H3-3A, H3-3B, H3-5, H3C1, H3C10, H3C11, H3C12, H3C2, H3C3, H3C4,
H3C6, H3C7, H3C8, HGF

Gene set: PMC12227274-CUP-52-523-s001.pdf-0-GATA6_GATA6
Study: PMC12227274
